microRNA set: UCAUGUA
Species: Sus scrofa
Database: miEAA, miRBase Seed family mature

microRNAs (1):
- ssc-miR-6516
